Compound: PD129647
Species: Homo sapiens
Database: Probes & Drugs

Targets (6):
- CDK6 (cyclin dependent kinase 6): biochemical pActivity 7.75
- CDK11A (cyclin dependent kinase 11A): biochemical pActivity 7.37; cellular pActivity 6.58
- CCND1 (cyclin D1): biochemical pActivity 7.75
- CDK4 (cyclin dependent kinase 4): biochemical pActivity 7.57
- CDK9 (cyclin dependent kinase 9): biochemical pActivity 7.96
- CCNT1 (cyclin T1): biochemical pActivity 7.96
